positive regulation of extrinsic apoptotic signaling pathway via death domain receptors
Mus musculus, Gene Ontology annotations

Any process that activates or increases the frequency, rate or extent of extrinsic apoptotic signaling pathway via death domain receptors.

Identifier: GO:1902043
Synonyms: up regulation of extrinsic apoptotic signaling pathway via death domain receptors; up-regulation of extrinsic apoptotic signaling pathway via death domain receptors; upregulation of extrinsic apoptotic signaling pathway via death domain receptors
Parent terms: is a regulation of extrinsic apoptotic signaling pathway via death domain receptors; is a positive regulation of extrinsic apoptotic signaling pathway
Regulates: positively regulates extrinsic apoptotic signaling pathway via death domain receptors
Child terms with annotated genes: positive regulation of TRAIL-activated apoptotic signaling pathway (1)
Aspect: biological process
Evidence codes: IDA direct assay; IEA electronic annotation; IGI genetic interaction; IMP mutant phenotype; ISO sequence orthology

Genes annotated directly (13):
- Pea15a (proliferation and apoptosis adaptor protein 15A): acts upstream of or within, IDA PMID:10588860
- Mal (myelin and lymphocyte protein, T cell differentiation protein): acts upstream of or within, IDA PMID:12776198
- Pmaip1 (phorbol-12-myristate-13-acetate-induced protein 1): involved in, ISO
- Thbs1 (thrombospondin 1): involved in, ISO
- Bmpr1b (bone morphogenetic protein receptor, type 1B): acts upstream of or within, IGI with Trps1 PMID:18363966; IGI with Fas PMID:18363966
- Stk3 (serine/threonine kinase 3): acts upstream of or within, IGI with Tnf (positively regulates extrinsic apoptotic signaling pathway via death domain receptors) PMID:20080598; IGI with Stk3 (positively regulates extrinsic apoptotic signaling pathway via death domain receptors) PMID:20080598; IGI with Stk4 (positively regulates extrinsic apoptotic signaling pathway via death domain receptors) PMID:20080598 | involved in, IEA
- Trps1 (transcriptional repressor GATA binding 1): acts upstream of or within, IGI with Bmpr1b PMID:18363966; IGI with Fas PMID:18363966
- Skil (SKI-like proto-oncogene): acts upstream of or within, IMP (positively regulates extrinsic apoptotic signaling pathway via death domain receptors) PMID:10811619
- Zswim2 (zinc finger SWIM-type containing 2): acts upstream of or within, IDA PMID:16522193
- Faf1 (Fas-associated factor 1): acts upstream of or within, IDA PMID:8524870
- Stk4 (serine/threonine kinase 4): acts upstream of or within, IGI with Tnf (positively regulates extrinsic apoptotic signaling pathway via death domain receptors) PMID:20080598; IGI with Stk3 (positively regulates extrinsic apoptotic signaling pathway via death domain receptors) PMID:20080598 | involved in, IEA
- Sfrp1 (secreted frizzled-related protein 1): involved in, IEA; ISO
- Psen2 (presenilin 2): acts upstream of or within, IDA PMID:8940094

Further genes annotated to more specific terms (1):
Atf3
